Organism: Rattus norvegicus
Source: Gene Ontology annotations
Aspect: biological process
Evidence codes: IEA electronic annotation; ISO sequence orthology; ISS sequence or structural similarity

Genes annotated directly (11):
- Bcl2l11 (Bcl2-like 11): acts upstream of or within, ISO
- Atoh8 (atonal bHLH transcription factor 8): involved in, IEA; ISO
- Mir126b (microRNA 126b): acts upstream of or within, ISO
- Notch1 (notch receptor 1): involved in, ISS; IEA; ISO
- Itgb1bp1 (integrin subunit beta 1 binding protein 1): involved in, ISO
- Mir210 (microRNA 210): involved in, ISO
- Dab2ip (DAB2 interacting protein): involved in, ISS; ISO
- Abcg2 (ATP binding cassette subfamily G member 2): acts upstream of or within, ISO
- Sdccag8 (SHH signaling and ciliogenesis regulator SDCCAG8): involved in, ISO
- Ywhaz (tyrosine 3-monooxygenase/tryptophan 5-monooxygenase activation protein, zeta): acts upstream of or within, ISO | involved in, ISO
- Vegfa (vascular endothelial growth factor A): involved in, ISS; ISO

Further genes annotated to more specific terms (168):
Abl1, Abl2, Adm, Alx1, Apaf1, Arhgap35, Arid1a, Bbs4, Bcl10, Bmp4, Bmp5, Bmp7, Brd2, Brpf1, Casp3, Casp8, Cc2d2a, Cdh1, Cdk20, Cecr2, Celsr1, Cfl1, Cited2, Cobl, Coq7,
Cthrc1, Ctnnb1, Deaf1, Dlc1, Dvl2, Eda, Edar, Ehf, Enah, Fgf10, Fgf3, Fgf8, Fgfr2, Folr1, Fuz, Fzd3, Fzd6, Gata3, Gatad2a, Gdf7, Gdnf, Glmn, Grem1, Grhl2, Grhl3,
Hand1, Hectd1, Hes5, Hesx1, Hif1a, Hnf1b, Hoxa1, Hs2st1, Ift122, Ift172, Ift38, Ift52, Ift57, Ipmk, Irx1, Irx2, Irx3, Kat2a, Kdm2a, Kdm2b, Kdm6a, Kif20b, Lhx2, Lias, Lmo4,
Lrp2, Lrp6, Luzp1, Map3k7, Med12, Mib1, Mir216a, Mir216b, Mir217, Mks1, Mthfd1, Mthfd1-ps1, Mthfd1l, Mthfr, Nckap1, Nfib, Nodal, Nog, Nos3, Nup50, Opa1, Osr1, Ovol2, Pax2, Pax3,
Pax8, Pfn1, Phactr4, Plxnb2, Podxl, Prickle1, Prkaca, Prkacb, Ptch1, Ptk7, Rab23, Rala, Rara, Rarg, Ret, Rgma, Rock2, Rps7, Sall1, Sall4, Scrib, Sdc4, Sema4c, Setd2, Sfrp1,
Sfrp2, Shank3, Shh, Shroom3, Six1, Ski, Sox8, Sox9, Specc1l, Spint1, Spint2, Spry1, St14, Stil, Stk3, Stk4, Sufu, Tbxt, Tcap, Tctn1, Tead2, Tfap2a, Tgfb1, Tgfb2, Tgif1,
Tgm2, Tmed2, Traf6, Trim71, Tsc1, Tsc2, Tulp3, Twist1, Vangl2, Vasp, Wdr83, Wnt4, Wnt5a, Wnt6, Wnt9b, Zeb2, Zic2, Zic5

GO term: tube formation
Creation of the central hole of a tube in an anatomical structure through which gases and/or liquids flow.
Identifier: GO:0035148
Synonyms: tube lumen formation
Parent terms: is a anatomical structure formation involved in morphogenesis; part of tube morphogenesis
Child terms with annotated genes: tube lumen cavitation (6); tube closure (109); semicircular canal formation (2); epithelial tube formation (162)
